membrane protein proteolysis (GO:0033619)
Caenorhabditis elegans, WormEnrichr library GO Biological Process AutoRIF

Set type: genes linked to the term through PubMed papers that mention both

Genes (83):
tat-1, rab-5, clr-1, unc-68, gpa-11, dre-1, eya-1, gsp-3, let-99, unc-6, lgg-1, clp-9, asp-3, egl-15, cul-3, cdc-48.1, pmk-1, lin-23, tra-3, rnt-1, rde-1, lig-4, hsf-1, cyd-1, sel-12,
rme-8, pat-4, dyn-1, ced-7, skpt-1, cyb-3, slcr-46.3, kel-8, cup-5, blmp-1, ced-1, max-1, dnj-27, ceh-34, vhp-1, dys-1, snx-1, vps-35, mec-4, unc-97, clp-1, let-756, mel-26, fem-3, glr-1,
fbl-1, rrf-3, hgrs-1, cye-1, lev-9, egl-17, xbp-1, unc-52, unc-5, daf-12, gsa-1, cki-1, deg-1, asp-4, sid-1, glrx-21, rab-10, ina-1, snx-3, sek-1, lin-12, unc-71, dnpp-1, let-2, lin-29,
T16G12.1, egl-30, F46C5.9, rme-1, chat-1, alfa-1, mig-17, deg-3
